Organism: Homo sapiens
Source: Enrichr library ARCHS4 Kinases Coexp
Set type: genes whose expression correlates most with the named gene across public RNA-seq samples
Resource: http://amp.pharm.mssm.edu/archs4

Genes (299):
ABI2, AC000041.10, AC007560.1, AC132008.1, ACTG1P22, ACTL6B, ADAMTS3, ADD2, ADGRB3, ADGRL2, ADGRL3, AGGF1, AKAP6, AKAP9, AKT3, AMER2, ANKRD46, APC, ARB2A, ARL3, ASXL3, ATF2, ATL1, AUTS2, BARHL1,
BCL11A, BCO1, BEX3, BICD1, BMERB1, BTF3L4, C11orf87, C1orf141, CACHD1, CADM1, CADM2, CALM2, CASK, CBX5, CDH2, CDK5R1, CDKAL1, CDON, CEP170, CEP78, CLEC20A, CLVS1, CLVS2, CNTN3, CNTNAP2,
COL4A5, COL4A6, CRMP1, CSMD3, CSRNP3, CTBP2P8, CTD-3105H18.16, CTNNA2, CTTNBP2, CXADR, DBIL5P2, DCC, DCHS2, DCX, DDX53, DGKI, DIS3, DMD, DPY19L2P3, DPYSL2, DPYSL5, EFNB2, EFR3B, ELAVL4, EML1,
EPB41L5, EPHA4, EPHB1, ETNK1, FAM110B, FAM117B, FAM171B, FAM218A, FAM229B, FASTKD1, FAT3, FAT4, FBN2, FEZ1, FGFR2, FNBP1L, FOXG1, FXYD6, FZD3, GDAP1, GDF7, GLUD1P6, GPR63, GRIA2, GRIK2,
GRIK3, GSTA4, HCN1, HDAC2, HDX, HECTD2, HECW1, IFT22, IP6K2, ITSN1, JAKMIP2, KCNQ3, KDM5B, KHDRBS2, KIDINS220, KIF21A, KIF3A, KRT36, LHX9, LIX1, LL0XNC01-240C2.1, LLNLF-187D8.1, LRCH2, LRP12, LRP1B,
LRRC7, LRRC77P, LRRTM4, MAGED1, MAGED2, MAGED4, MAGED4B, MAGI1, MAP1B, MAP2, MAPK10, MARCHF6, MARK1, MDGA2, MID1, MLLT11, MPDZ, MYEF2, MYT1L, NBEA, NCAN, NCKAP5, NDST4, NDUFA5P11, NEBL,
NECAB2, NELL2, NEUROD6, NFIB, NHSL1, NKAIN1, NOP56P2, NR2F1, NRCAM, NREP, NTRK3, NUDT11, NUDT3, NYNRIN, OLFM3, OPCML, OTX1, OTX2, PABPC1P2, PAK5, PCDHA10, PCDHB2, PENK, PGAP1, PHF21B,
PKIA, PLPPR4, POU2F1, PPFIA2, PPP1R9A, PRTG, PTBP2, PTF1A, PTPRD, PTPRG, PTPRO, PURG, PYGO1, RAB3C, RAB41, RB1CC1, RBFOX2, RBM18, RCN2, REEP1, RFPL1, RFX3, RGS7, RIMKLA, RIMKLB,
RO60, ROBO1, RP11-129B9.2, RP11-187C18.3, RP11-195F19.5, RP11-203I2.2, RP11-556O9.4, RP11-577N1.2, RP11-9L18.2, RP3-403A15.5, RPL17P40, RPL31P58, RSL24D1P11, RSPO2, RTN1, RTN4RL1, RYKP1, SALL3, SBNO1, SCN2A, SDK2, SEMA4F, SETBP1, SEZ6L2, SH2D4B,
SHISA6, SIAH3, SKIDA1, SLC16A2, SLC24A2, SLC25A12, SLC44A5, SLC4A8, SLC6A15, SLIT2, SORBS2, SOX11, SOX4, SRGAP3, ST18, ST8SIA2, STMN1, STOX2, SYT16, SYT6, TAL2, TBCK, TCF4, TECRL, TEX21P,
TEX46, TM2D3, TMEM132C, TMEM270, TMSB15A, TNKS, TP53BP1, TPBG, TRIM2, TRO, TRPM3, TSPAN3, TTC3, TUB, TUBA1A, TXNDC16, TYRO3, UPF3AP1, USP11, VANGL2, VN1R76P, WASF1, WDR19, WLS, WNK3,
WNT10B, WNT2B, WSB1, XPR1, YPEL5P2, ZC2HC1A, ZC4H2, ZFHX4, ZFP1, ZFP82, ZIC2, ZNF462, ZNF532, ZNF536, ZNF540, ZNF573, ZNF607, ZNF608, ZNF711, ZNF737, ZNF8, ZNF91, ZPLD1, ZSCAN23

Gene set: EPHA7 human kinase ARCHS4 coexpression
